GO term: glomerulus development
Species: Bos taurus
Database: Gene Ontology annotations
Description: The progression of the glomerulus over time from its initial formation until its mature state. The glomerulus is a capillary tuft which forms a close network with the visceral epithelium (podocytes) and the mesangium to form the filtration barrier and is surrounded by Bowman's capsule in nephrons of the vertebrate kidney. The glomerulus is part of the nephron and is restricted to one body segment.
Identifier: GO:0032835
Synonyms: glomerular development
Parent terms: is a animal gross anatomical part developmental process; part of nephron development
Child terms with annotated genes: glomerular basement membrane development (5); glomerular epithelium development (11); glomerulus vasculature development (13); glomerulus morphogenesis (6); metanephric glomerulus development (5)
Aspect: biological process
Evidence codes: IEA electronic annotation; ISS sequence or structural similarity

Genes annotated directly (1):
- TCF21 (transcription factor 21): involved in, ISS

Genes annotated directly: involved in, IEA (6):
EDNRA, ENPEP, HEYL, PLCE1, PTPRO, WT1

Further genes annotated to more specific terms (22):
HES1, EDN1, MTSS1, NOTCH2, PECAM1, BMP4, SULF2, MEF2C, PROM1, COL4A3, PDGFRB, CD34, ACTA2, OSR1, JAG1, LGR4, NOTCH1, COL4A4, NPHS1, FOXC1, FOXJ1, EGR1
